Organism: Drosophila melanogaster
Source: Alliance of Genome Resources curated wild-type expression

Genes expressed here (2):
- AstA-R1 (Allatostatin A receptor 1): (pupal stage P7, in situ reporter) PMID:32202500; (pharate adult stage P12(i), in situ reporter) PMID:32202500; 12 more
- cv-c (crossveinless c): (adult stage, in situ reporter) PMID:20187144; (adult stage, in situ reporter)

Structure: adult lateral fan-shaped body tangential-protocerebrum neuron ExFl2
GABAergic extrinsic lateral fan-shaped body tangential neuron that projects dorso-anteriorly to the posterior superior medial protocerebrum where it forms postsynaptic arborizations prior to forming presynaptic arborizations in the dorsal fan-shaped body (Young and Armstrong, 2010; Liu et al., 2016; Ni et al., 2019). The cell bodies of these neurons lie in a cluster lateral to the mushroom body calyx (Young and Armstrong, 2010). Arborization in the fan-shaped body spans a whole layer, but within that layer boundaries split the arborization into 16 segments (Young and Armstrong, 2010). These neurons express AstA-R1 and are activated downstream of glutamatergic AstA-expressing neurons, which synapse onto ExFl2 neurons in the superior medial protocerebrum, to increase daytime sleep; they also receive inhibitory input from dopaminergic neurons (Ni et al., 2019) and R2 ring neurons (Liu et al., 2016). They output onto and inhibit octopaminergic neurons in the fan-shaped body (Ni et al., 2019).
Identifier: FBbt:00007535
Synonyms: ExFl2; F5 neuron; Fl6; lateral fan-shaped neuron ExFl2; lateral fan-shaped neuron Fl6
Parent terms: is a adult lateral fan-shaped body tangential neuron; is a adult dorsal fan-shaped body tangential neuron; is a input/output neuron; is a adult GABAergic neuron
